G1/S transition of mitotic cell cycle
Mus musculus, miEAA, miRPathDB GO Biological process mature

microRNAs (3):
- mmu-miR-3078-5p
- mmu-miR-509-5p
- mmu-miR-713
